Disease: amyotrophic lateral sclerosis type 21
Species: Homo sapiens
Database: Rat Genome Database disease ontology annotations
Description: An amyotrophic lateral sclerosis that has material basis in mutation in the MATR3 gene on chromosome 5.
Identifier: DOID:0060212
Synonyms: ALS21; AMYOTROPHIC LATERAL SCLEROSIS 21; amyotropic lateral sclerosis 21; distal myopathy 2; distal myopathy with vocal cord and pharyngeal signs; Distal Myopathy with Vocal Cord Weakness
Parent terms: is a distal myopathy; is a amyotrophic lateral sclerosis; is a laryngeal disease; is a Pharyngeal Diseases
Evidence codes: EXP inferred from experiment; IAGP association of genotype and phenotype; ISS sequence or structural similarity

Genes annotated directly (1):
- MATR3 (matrin 3): EXP from CTD; IAGP from ClinVar; IAGP from OMIM; 7 more
